# Small Visceral Yolk Sac MP:0012131

Organism: Mus musculus
Source: Enrichr library MGI Mammalian Phenotype Level 4 2024
Set type: genes associated with a phenotype
Resource: http://www.informatics.jax.org/

Genes (9):
- Exoc4 (exocyst complex component 4)
- Fgfr1 (fibroblast growth factor receptor 1)
- Cd2bp2 (CD2 cytoplasmic tail binding protein 2)
- Ptk2 (PTK2 protein tyrosine kinase 2)
- Lmo2 (LIM domain only 2)
- Tfdp1 (transcription factor Dp 1)
- Hnf4a (hepatic nuclear factor 4, alpha)
- Dnmt1 (DNA methyltransferase 1)
- Tonsl (tonsoku-like, DNA repair protein)
